Set: blood vessel wall
Species: Homo sapiens
Database: Harmonizome dataset TISSUES Text-mining Tissue Protein Expression Evidence Scores
Set type: tissue
Association: protein-tissue associations from automated text-mining of biomedical literature
Measurement: association by text-mining

Genes (335):
NOS3, ACE, APOE, SOD3, FN1, VWF, VCAM1, F3, PLG, KNG1, EDN1, ICAM1, SERPINC1, REN, CCL2, SELP, MMP2, DECR1, SELE, PLAT, SOD2, SERPINE1, MMP9, NOX4, PPARA,
CRP, F8, GJA4, TNF, AAAS, EDNRA, ALB, NPR1, GUCY2C, IL1B, TGFB1, OLR1, CYBA, PPARG, HBA2, HBA1, LDLR, INS, ADM, SERPIND1, ELN, LPL, FGF2, TAC1, CD68,
PDGFB, COL21A1, NOS2, TFPI, THBD, NOX1, MMP1, CD79A, TIMP2, ESR1, NPPC, PCNA, VEGFA, TAGLN, TIMP1, GJA1, GJA5, AKT1, CD34, CST3, NPPA, MPO, GPBP1, CD44, TNC,
APOA1, APOB, CDH5, FGF1, AOC2, BEST3, MME, ITGA2B, CALCA, ANGPT1, PPBP, ECE1, PDGFRB, HMGCR, CAT, MMP3, HMOX1, SCARB1, LOX, IL6, PLAU, F2, CXCL16, SEBOX, AGT,
PTGS2, SELPLG, FLT1, DNM1, CFL2, NPY, KDR, THBS1, SELL, LPA, S100A3, PRTN3, MRRF, PF4, ZC3H12C, GJC1, CD36, VCAN, ELANE, ITM2B, SDC2, PTGIS, RCHY1, CD40LG, F2R,
S100A5, IGF1, ITGAM, MYOCD, ITGAL, AOC3, MAPK3, FBN1, GSN, HRG, HPSE, BGN, ANXA5, TBXAS1, GLB1, SPP1, CAV1, HAPLN3, ESR2, PTGIR, COX5A, ANO5, CXCL8, SDC4, MMP12,
IRX2-DT, B2M, EDA, NOX5, APOC4, COG2, NR3C2, TTR, PPARD, MMD, MGP, GCH1, APP, RAC3, CXCL12, CDH13, RAC1, PLA2G1B, PTGDS, KL, PRDM6, CRELD1, PXDNL, BCAM, PGF,
DCN, TMX3, VASP, TH, CCN2, RTF1, SOAT1, SCARB2, CTSG, EGLN3, APOA2, DMD, DNAH8, ZPR1, SLC38A4, APOC3, LEP, EFEMP2, MYH11, CCR2, LAP3, DDX52, MMP7, C1QTNF1, LIPG,
F12, NPR3, ABCA1, PTGES, CD99L2, CX3CL1, PLTP, PDGFA, CASP3, MTHFR, JUN, PROS1, LRP10, GFAP, TACR1, CD4, HAPLN4, CPSF4, HMOX2, ECE2, CD40, CTSS, PTH, XIRP2, CPB2,
NT5E, HSPD1, CX3CR1, PDIA5, IL1R1, XYLT1, PROM1, COL14A1, IL1A, SMTN, LDB2, MCAM, ITGAX, HSD11B1, COL19A1, MMP14, HIF1A, F5, WDR83, SERPINF2, XIRP1, SLC35C1, LGALS9, ALOX5, PDE9A,
SNTG1, SERPINB1, RAC2, NOTCH4, C3, COX11, GPX1, ANXA1, ANXA7, RNGTT, NPS, ESAM, COL1A2, C5AR1, RPS3A, PLEKHM3, AGTR1, CETP, HERC5, MMP13, LEMD1, GP9, SAA2, SMUG1, PCDH12,
NEK4, PON1, PCLAF, FBLN5, MSMO1, PTPRB, HCCAT5, THBS4, ITGB2, CYGB, CYP20A1, NOS1, VPS13D, CTF1, PDIA4, CALCRL, PDIA2, KLK1, NOTCH3, ADAMTS13, KCNN4, CMA1, GP6, SRC, ORAI1,
GPX5, ITGA4, NPPB, LAMB2, GPX4, ICAM4, DUOX1, ILK, HIF1AN, TLR4, NLRP12, COL18A1, NOTCH1, ACKR5, FBLN1, TNFRSF11B, IL2RA, PLA2G7, MRS2, MTOR, SDHAF2, VCL, MGST2, FTL, KCNMB1,
ITGB1, LYZ, LATS2, EGFR, FTH1, ABCC6, HSPA4, PDGFD, CCN1, MGST3
